Transcription factor: ZKSCAN5 (zinc finger with KRAB and SCAN domains 5)
Species: Homo sapiens
Database: ChEA3, ARCHS4 co-expression library
Content: the 300 genes whose expression follows the factor's most closely across public RNA-seq samples

Co-expressed genes (300):
MDS2, NCKAP1L, PMFBP1, YWHAQP5, RNPEPL1, THAP12P9, ZNF382, SFT2D3, RPL35, PSPC1P1, ATF7IP, CHMP4A, RPS10P27, CCDC66, RPL7AP14, ZNF492, IL33R, ELP3, SSR1P1, RAB28P4, OLA1P3, ZNF850, HES2, PPP5D1P, RPL21P135,
USP4, RPL37P23, NPIPA3, ZNF37A, TCF23, STARD9, CCDC122, TCEANC2, MED30, NUCB1, ZNF793, ZNF747, HYKK, ZNHIT3, LRRD1, ZNF716, GLB1L3, SLC39A10, MINK1, ZNF738, CA14, FOXL2NB, CENPI, ZNF8, FAM221A,
TLCD2, ZNF562, IGHVII-40-1, ZNF891, IL24, ZNF445, TLE5, ZBTB39, RPL15P3, INTU, TMEM212, AGO3, WTIP, PKD1L2, ZBTB8B, ZNF426, PINLYP, TIGD1, ZNF286B, ASB3, MCF2L2, ZNF670-ZNF695, RAB1B, RBM28, NOS2P3,
TRIM73, SPATA17, ZNF713, PSIP1, ZDHHC15, GJC1, RNFT2, TMEM105, SKA1, NOL9, ZNF605, ZNF506, RILPL1, AP4S1, SLC25A26, CA5A, RPP30, RPAP2, POTEC, SPACA6, TPH2, ZNF417, CHAF1B, TMEM266, ZNF570,
ZNF500, METTL2B, ZNF471, LRRN4CL, ANXA11, NOSTRIN, FBXO48, PCDHA4, PDE11A, ZSCAN30, MMS22L, CIBAR1P2, FGF13, ZFP3, ADAMTS4, SLC35E3, CFAP69, KIR3DX1, ZNF785, HTN1, PLCXD1, CHEK1, CAPN1, ZNF674, SDF4,
FAM228B, FAM227A, PIF1, POU5F2, ZNF778, HINFP, ATP8B3, LRIG2, MED17, ZNF431, CCDC150, ZNF829, ORC4, PTGR2, KCNE4, ACOT11, GRM6, DDX19A, HNRNPA3P9, PRR19, TOGARAM2, OR5H2, DMAC2L, LINC02210, TMEM192,
TSLIG3C, ZBTB8A, ADAMTSL3, FAR2P1, SLC36A3, ARL17B, SNX15, ATP6V0A2, P2RX5-TAX1BP3, ZNF788P, DELEC1, ATP9B, KCNV1, TRAJ28, CCDC30, MTO1, SGO1P1, ASPA, GLIPR1L2, ZNF16, CLN5, GTF2IP7, TAGLN2, ZBTB7B, LRP10,
MSH5, CPT1C, ZNF675, TRIM72, SPATA6L, OR7D2, PHYHD1, WDPCP, EFCAB3, SPC24, TEX9, NCBP2AS2, CCDC90B, ZNF286A, STIL, CFAP92, SPON1, METTL6, TBC1D32, IRGQ, AFG2A, NUGGC, XPNPEP3, PHACTR2, ACADVL,
HCAR1, ZNF843, ZNF814, DZANK1, ESCO2, EXOSC6, CYB5R5, LRCH3, MOGAT3, NANOG, COX18, FCF1, CCDC169, STAT6, PDP2, HERC2P5, NPFFR1, ZNF556, MRPS17, GAS2L1P1, KIAA1328, CHD7, NXNL2, SUN2, PCDHGA6,
METTL2A, RPS6KA5, RAB5C, FAM161A, COQ6, CAPNS1, TPTE2P2, MIPOL1, FSIP2, LRRC57, GADL1, TCAF2, TOR1AIP2, MEIOC, HERC2P8, ZNF200, ZNF527, QTRT2, ZNF626, SFXN2, PECR, PFN1, PEAK1, CHRM5, TMEM213,
ACOXL, PLA2G10, ZNF665, ZNF774, XRCC2, ALDH7A1, SRGAP2B, HYPK, LCTL, AP1S3, MCM8, PRDM7, CABP4, TMBIM1, OLA1P2, MRPS17P1, USP49, GALR1, DFFA, UBXN2A, MGAT4B, PRKACA, ZNF969P, LETM2, ARL6IP4,
TUT4, RXRA, SMAD7, PDZD7, ECD, ATAD5, ZNF554, TFAP4, SHISA9, CBX5, RPP14, ZNF568, FZD3, KCNG4, MAGI2, GRK2, CCDC144A, OPA3, ZNF490, KCNJ14, HTR3B, GSG1, CCDC125, CYP27C1, SORBS3
